Abnormal Stratification In Cerebral Cortex MP:0000790
Mus musculus, Enrichr library MGI Mammalian Phenotype Level 4 2024

Set type: genes associated with a phenotype
Resource: http://www.informatics.jax.org/

Genes (41):
- Apc2 (APC regulator of WNT signaling pathway 2)
- Arhgap35 (Rho GTPase activating protein 35)
- Bicd2 (BICD cargo adaptor 2)
- Bloc1s2 (biogenesis of lysosomal organelles complex-1, subunit 2)
- Braf (B-Raf proto-oncogene, serine/threonine kinase)
- Cdk5 (cyclin dependent kinase 5)
- Cdk5r1 (cyclin dependent kinase 5, regulatory subunit 1)
- Chmp1a (charged multivesicular body protein 1A)
- Clcn7 (chloride channel, voltage-sensitive 7)
- Csmd3 (CUB and Sushi multiple domains 3)
- Dab1 (disabled 1)
- Fgf13 (fibroblast growth factor 13)
- Fgf2 (fibroblast growth factor 2)
- Fkrp (fukutin related protein)
- Foxc1 (forkhead box C1)
- Fubp1 (far upstream element (FUSE) binding protein 1)
- Fyn (Fyn proto-oncogene, Src family tyrosine kinase)
- Gatad2b (GATA zinc finger domain containing 2B)
- Gli3 (GLI-Kruppel family member GLI3)
- Hnrnpa3 (heterogeneous nuclear ribonucleoprotein A3)
- Hspa5 (heat shock protein family A (Hsp70) member 5)
- Id4 (inhibitor of DNA binding 4)
- Kif2a (kinesin family member 2A)
- Lmnb1 (lamin B1)
- Lmnb2 (lamin B2)
- Marveld1 (MARVEL (membrane-associating) domain containing 1)
- Pafah1b1 (platelet-activating factor acetylhydrolase, isoform 1b, subunit 1)
- Pex2 (peroxisomal biogenesis factor 2)
- Pomgnt1 (protein O-linked mannose beta 1,2-N-acetylglucosaminyltransferase)
- Psen1 (presenilin 1)
- Reln (reelin)
- Srrm4 (serine/arginine repetitive matrix 4)
- Suz12 (SUZ12 polycomb repressive complex 2 subunit)
- Tmem161b (transmembrane protein 161B)
- Top2b (topoisomerase (DNA) II beta)
- TP53BP2
- Ttl (tubulin tyrosine ligase)
- Tubg1 (tubulin, gamma 1)
- Usp22 (ubiquitin specific peptidase 22)
- Vcp (valosin containing protein)
- Wdfy3 (WD repeat and FYVE domain containing 3)
